Organism: Arabidopsis thaliana
Source: Plant Cistrome DAP-seq (O'Malley et al. 2016) (part 2 of 2)
Assay: DAP-seq on native, methylated leaf genomic DNA
Peaks: 13861
Target rule: peak summit from 1,000 bp upstream to 200 bp downstream of the gene start

Genes with a peak near their start, continued:
AT4G17565, AT4G17660, AT4G17718, AT4G17720, AT4G17810, AT4G17900, AT4G17960, AT4G18220, AT4G18280, AT4G18440, AT4G18450, AT4G18465, AT4G18520, AT4G18590, AT4G18815, AT4G18840, AT4G18850, AT4G19060, AT4G19095, AT4G19160, AT4G19180, AT4G19200, AT4G19220, AT4G19410, AT4G19460,
AT4G19550, AT4G19760, AT4G19830, AT4G19925, AT4G19970, AT4G20000, AT4G20040, AT4G20095, AT4G20150, AT4G20160, AT4G20190, AT4G20760, AT4G20930, AT4G20970, AT4G20980, AT4G21240, AT4G21500, AT4G21770, AT4G21780, AT4G21920, AT4G21930, AT4G22160, AT4G22165, AT4G22212, AT4G22214,
AT4G22233, AT4G22505, AT4G22510, AT4G22730, AT4G22770, AT4G22840, AT4G22900, AT4G22980, AT4G23370, AT4G23380, AT4G23390, AT4G23432, AT4G23520, AT4G23530, AT4G23870, AT4G24025, AT4G24030, AT4G24060, AT4G24090, AT4G24300, AT4G24310, AT4G24320, AT4G24420, AT4G24430, AT4G24565,
AT4G24840, AT4G25030, AT4G25330, AT4G25433, AT4G25920, AT4G26040, AT4G26130, AT4G26390, AT4G26400, AT4G26483, AT4G26490, AT4G26580, AT4G26582, AT4G26675, AT4G26701, AT4G26710, AT4G26790, AT4G26810, AT4G26880, AT4G26950, AT4G27240, AT4G27350, AT4G27360, AT4G27435, AT4G27450,
AT4G27560, AT4G27585, AT4G27590, AT4G27740, AT4G28100, AT4G28180, AT4G28181, AT4G28290, AT4G28330, AT4G28440, AT4G28770, AT4G28775, AT4G28780, AT4G28800, AT4G28811, AT4G28815, AT4G28840, AT4G28930, AT4G29033, AT4G29035, AT4G29100, AT4G29270, AT4G29415, AT4G29450, AT4G29490,
AT4G29570, AT4G29590, AT4G29600, AT4G29640, AT4G29650, AT4G29654, AT4G29680, AT4G29690, AT4G30020, AT4G30060, AT4G30090, AT4G30330, AT4G30350, AT4G30500, AT4G30620, AT4G30630, AT4G30770, AT4G30790, AT4G30940, AT4G31000, AT4G31030, AT4G31250, AT4G31265, AT4G31280, AT4G31330,
AT4G31360, AT4G31460, AT4G31660, AT4G31740, AT4G32140, AT4G32160, AT4G32270, AT4G32330, AT4G32342, AT4G32350, AT4G32360, AT4G32440, AT4G32460, AT4G32470, AT4G32600, AT4G32700, AT4G32785, AT4G32870, AT4G32990, AT4G33160, AT4G33170, AT4G33280, AT4G33290, AT4G33440, AT4G33700,
AT4G33810, AT4G33820, AT4G33960, AT4G34555, AT4G34588, AT4G34600, AT4G34630, AT4G34975, AT4G35070, AT4G35080, AT4G35140, AT4G35320, AT4G35335, AT4G35360, AT4G35370, AT4G35380, AT4G35510, AT4G35540, AT4G35589, AT4G35720, AT4G35750, AT4G35785, AT4G35987, AT4G36032, AT4G36080,
AT4G36140, AT4G36430, AT4G36470, AT4G36520, AT4G36580, AT4G36635, AT4G36840, AT4G36860, AT4G36960, AT4G36970, AT4G37080, AT4G37110, AT4G37180, AT4G37240, AT4G37250, AT4G37420, AT4G37520, AT4G37550, AT4G37660, AT4G37710, AT4G37860, AT4G38010, AT4G38080, AT4G38380, AT4G38780,
AT4G38781, AT4G38790, AT4G39110, AT4G39170, AT4G39270, AT4G39290, AT4G39360, AT4G39630, AT4G39670, AT4G39675, AT4G39700, AT4G39720, AT4G39750, AT4G39753, AT4G39820, AT4G39830, AT4G39840, AT4G39970, AT4G39985, AT4G40045, AT5G01020, AT5G01030, AT5G01090, AT5G01110, AT5G01140,
AT5G01170, AT5G01200, AT5G01430, AT5G01440, AT5G01480, AT5G01542, AT5G01660, AT5G01700, AT5G01720, AT5G01780, AT5G01910, AT5G01980, AT5G02000, AT5G02330, AT5G02550, AT5G02570, AT5G02580, AT5G03204, AT5G03310, AT5G03380, AT5G03390, AT5G03560, AT5G03580, AT5G03590, AT5G03640,
AT5G03775, AT5G03820, AT5G03830, AT5G03970, AT5G04020, AT5G04080, AT5G04238, AT5G04267, AT5G04310, AT5G04350, AT5G04550, AT5G04680, AT5G04780, AT5G04920, AT5G04980, AT5G05010, AT5G05020, AT5G05100, AT5G05365, AT5G05530, AT5G05640, AT5G05790, AT5G05795, AT5G05820, AT5G05830,
AT5G05890, AT5G05985, AT5G06130, AT5G06190, AT5G06330, AT5G06370, AT5G06380, AT5G06440, AT5G06480, AT5G06490, AT5G06610, AT5G06670, AT5G06685, AT5G06700, AT5G06730, AT5G06790, AT5G07040, AT5G07152, AT5G07260, AT5G07310, AT5G07322, AT5G07330, AT5G07360, AT5G07475, AT5G07490,
AT5G07740, AT5G07810, AT5G07940, AT5G08010, AT5G08090, AT5G08230, AT5G08240, AT5G08350, AT5G08430, AT5G08480, AT5G09300, AT5G09345, AT5G09445, AT5G09460, AT5G09461, AT5G09462, AT5G09463, AT5G09800, AT5G09820, AT5G09840, AT5G10020, AT5G10235, AT5G10278, AT5G10290, AT5G10460,
AT5G10525, AT5G10570, AT5G10650, AT5G10660, AT5G10800, AT5G10820, AT5G10830, AT5G10890, AT5G10970, AT5G10980, AT5G10990, AT5G11130, AT5G11330, AT5G11360, AT5G11370, AT5G11410, AT5G11500, AT5G11570, AT5G11580, AT5G11660, AT5G11730, AT5G11770, AT5G11780, AT5G11910, AT5G12150,
AT5G12190, AT5G12236, AT5G12280, AT5G12360, AT5G12420, AT5G12460, AT5G12890, AT5G12910, AT5G12920, AT5G12970, AT5G13370, AT5G13410, AT5G13720, AT5G13760, AT5G13770, AT5G13880, AT5G13940, AT5G14011, AT5G14020, AT5G14030, AT5G14120, AT5G14210, AT5G14370, AT5G14390, AT5G14410,
AT5G14480, AT5G14495, AT5G14520, AT5G14590, AT5G14770, AT5G14850, AT5G14860, AT5G14920, AT5G14970, AT5G15030, AT5G15080, AT5G15260, AT5G15265, AT5G15640, AT5G15660, AT5G15670, AT5G15725, AT5G15750, AT5G15790, AT5G15802, AT5G15805, AT5G15810, AT5G15845, AT5G15948, AT5G15950,
AT5G16010, AT5G16030, AT5G16110, AT5G16120, AT5G16230, AT5G16285, AT5G16286, AT5G16450, AT5G16567, AT5G16590, AT5G16610, AT5G16680, AT5G16700, AT5G16720, AT5G16950, AT5G17080, AT5G17270, AT5G17600, AT5G17630, AT5G17760, AT5G17840, AT5G17847, AT5G17850, AT5G17980, AT5G18037,
AT5G18040, AT5G18090, AT5G18150, AT5G18160, AT5G18230, AT5G18245, AT5G18260, AT5G18310, AT5G18430, AT5G18460, AT5G18470, AT5G18475, AT5G18500, AT5G18600, AT5G18720, AT5G18730, AT5G18980, AT5G19030, AT5G19060, AT5G19190, AT5G19473, AT5G19700, AT5G19830, AT5G19900, AT5G19950,
AT5G19960, AT5G20120, AT5G20170, AT5G20181, AT5G20810, AT5G20840, AT5G20860, AT5G20940, AT5G21080, AT5G21090, AT5G21900, AT5G22090, AT5G22120, AT5G22210, AT5G22310, AT5G22430, AT5G22530, AT5G22555, AT5G22600, AT5G22620, AT5G22780, AT5G22791, AT5G22810, AT5G22850, AT5G22860,
AT5G22930, AT5G23027, AT5G23155, AT5G23240, AT5G23350, AT5G23370, AT5G23390, AT5G23400, AT5G23405, AT5G23410, AT5G23460, AT5G23480, AT5G23490, AT5G23710, AT5G23760, AT5G23850, AT5G23890, AT5G23970, AT5G24000, AT5G24010, AT5G24155, AT5G24210, AT5G24220, AT5G24230, AT5G24240,
AT5G24250, AT5G24316, AT5G24570, AT5G24620, AT5G24680, AT5G24710, AT5G24750, AT5G25020, AT5G25050, AT5G25240, AT5G25280, AT5G25470, AT5G25475, AT5G25590, AT5G25625, AT5G25640, AT5G25840, AT5G26080, AT5G26090, AT5G26190, AT5G26220, AT5G26280, AT5G26300, AT5G26330, AT5G26617,
AT5G26620, AT5G26630, AT5G26680, AT5G26717, AT5G26730, AT5G26731, AT5G26740, AT5G26848, AT5G26850, AT5G26912, AT5G27220, AT5G27850, AT5G27889, AT5G27890, AT5G27930, AT5G28000, AT5G28040, AT5G28237, AT5G28642, AT5G28690, AT5G29054, AT5G32440, AT5G33330, AT5G33370, AT5G35160,
AT5G35180, AT5G35430, AT5G35525, AT5G35580, AT5G35610, AT5G35740, AT5G35830, AT5G35950, AT5G36190, AT5G36260, AT5G37130, AT5G37160, AT5G37310, AT5G37320, AT5G37474, AT5G37478, AT5G37730, AT5G38000, AT5G38080, AT5G38155, AT5G38160, AT5G38170, AT5G38240, AT5G38310, AT5G38760,
AT5G38790, AT5G38895, AT5G38960, AT5G39120, AT5G39230, AT5G39250, AT5G39410, AT5G39471, AT5G39480, AT5G39850, AT5G39870, AT5G39880, AT5G40020, AT5G40348, AT5G40400, AT5G40510, AT5G40530, AT5G40540, AT5G40620, AT5G40700, AT5G40710, AT5G40720, AT5G40855, AT5G40860, AT5G40960,
AT5G40970, AT5G41050, AT5G41060, AT5G41100, AT5G41130, AT5G41140, AT5G41310, AT5G41380, AT5G41390, AT5G41450, AT5G41470, AT5G41605, AT5G41612, AT5G41640, AT5G41650, AT5G41660, AT5G41685, AT5G41730, AT5G41740, AT5G41750, AT5G41765, AT5G41770, AT5G41810, AT5G41890, AT5G42053,
AT5G42146, AT5G42200, AT5G42203, AT5G42250, AT5G42360, AT5G42405, AT5G42430, AT5G42500, AT5G42504, AT5G42570, AT5G42660, AT5G42720, AT5G42940, AT5G43000, AT5G43180, AT5G43240, AT5G43535, AT5G43660, AT5G43680, AT5G43790, AT5G43910, AT5G44080, AT5G44090, AT5G44150, AT5G44230,
AT5G44265, AT5G44306, AT5G44410, AT5G44578, AT5G44590, AT5G44720, AT5G44860, AT5G44894, AT5G44910, AT5G44990, AT5G45000, AT5G45020, AT5G45200, AT5G45310, AT5G45320, AT5G45540, AT5G46010, AT5G46080, AT5G46300, AT5G46310, AT5G46420, AT5G46530, AT5G46550, AT5G46595, AT5G46710,
AT5G46780, AT5G46850, AT5G46870, AT5G46871, AT5G46874, AT5G47060, AT5G47170, AT5G47380, AT5G47540, AT5G47550, AT5G47610, AT5G47635, AT5G47730, AT5G47740, AT5G47800, AT5G48060, AT5G48350, AT5G48460, AT5G48465, AT5G48470, AT5G48490, AT5G48500, AT5G48515, AT5G48530, AT5G48550,
AT5G48630, AT5G48640, AT5G48650, AT5G48657, AT5G48660, AT5G48680, AT5G48690, AT5G48750, AT5G48800, AT5G48970, AT5G49040, AT5G49050, AT5G49170, AT5G49215, AT5G49280, AT5G49320, AT5G49334, AT5G49350, AT5G49530, AT5G49580, AT5G49610, AT5G49780, AT5G49800, AT5G49850, AT5G49900,
AT5G49960, AT5G50010, AT5G50011, AT5G50012, AT5G50060, AT5G50120, AT5G50290, AT5G50780, AT5G50860, AT5G50900, AT5G50915, AT5G50990, AT5G51360, AT5G51370, AT5G51410, AT5G51570, AT5G51610, AT5G51650, AT5G51795, AT5G51880, AT5G51920, AT5G52070, AT5G52280, AT5G52430, AT5G52750,
AT5G52840, AT5G52882, AT5G53030, AT5G53451, AT5G53486, AT5G53570, AT5G53592, AT5G53690, AT5G53710, AT5G53720, AT5G53730, AT5G53740, AT5G53750, AT5G53780, AT5G53790, AT5G53840, AT5G53880, AT5G53940, AT5G54067, AT5G54145, AT5G54210, AT5G54240, AT5G54400, AT5G54460, AT5G54480,
AT5G54830, AT5G55050, AT5G55430, AT5G55507, AT5G55530, AT5G55565, AT5G55660, AT5G55750, AT5G55830, AT5G55950, AT5G55980, AT5G56040, AT5G56050, AT5G56060, AT5G56100, AT5G56120, AT5G56140, AT5G56220, AT5G56350, AT5G56520, AT5G56530, AT5G56560, AT5G56570, AT5G56745, AT5G56790,
AT5G56865, AT5G56880, AT5G56890, AT5G56920, AT5G56990, AT5G57060, AT5G57123, AT5G57210, AT5G57330, AT5G57500, AT5G57510, AT5G57750, AT5G57840, AT5G57910, AT5G58000, AT5G58110, AT5G58120, AT5G58200, AT5G58340, AT5G58390, AT5G58610, AT5G58640, AT5G58800, AT5G59000, AT5G59110,
AT5G59270, AT5G59390, AT5G59770, AT5G59840, AT5G59850, AT5G60090, AT5G60260, AT5G60270, AT5G60285, AT5G60400, AT5G60470, AT5G60553, AT5G60610, AT5G60650, AT5G60700, AT5G60760, AT5G61190, AT5G61330, AT5G61390, AT5G61400, AT5G61412, AT5G61520, AT5G61530, AT5G61560, AT5G62560,
AT5G62576, AT5G62620, AT5G62660, AT5G62820, AT5G62890, AT5G62910, AT5G63020, AT5G63063, AT5G63100, AT5G63135, AT5G63180, AT5G63190, AT5G63250, AT5G63260, AT5G63410, AT5G63710, AT5G63930, AT5G63940, AT5G63990, AT5G64030, AT5G64220, AT5G64250, AT5G64320, AT5G64341, AT5G64342,
AT5G64343, AT5G64780, AT5G64850, AT5G65000, AT5G65005, AT5G65170, AT5G65575, AT5G65650, AT5G65660, AT5G65687, AT5G65980, AT5G66370, AT5G66420, AT5G66530, AT5G66535, AT5G66607, AT5G66810, AT5G66815, AT5G66817, AT5G66820, AT5G66930, AT5G67000, AT5G67120, AT5G67140, AT5G67170,
AT5G67350, AT5G67490, AT5G67620, ATA27, ATAUX2-11, ATB' DELTA, ATBFRUCT1, ATCHR12, ATCHX7, ATCHX8, ATCTH, ATDAD1, ATECP31, ATFP8, ATG18D, ATG18G, ATGP4, ATH1, ATHB-15, AtHB23, ATHSP22.0, AtIPCS3, ATK2, ATL4, ATL4H,
ATL5, ATLP-1, ATM, ATMND1, ATMPK13, ATMRK1, AtMYB103, ATMYC1, ATN, ATPK7, ATPMEPCRD, ATPXG2, ATSK12, ATSYTF, ATTPS6, AUF1, AUG3, AUG4, AUG7, AVA-P2, B ALPHA, B120, B160, BAG2, BAG5,
BAK1, BAM2, BAM3, BAM5, BAS1, BBX13, BBX15, BBX17, BBX19, bbx23, BBX29, BBX8, BCAT7, BCE2, BEH3, BETA-OHASE 1, BG5, BGAL1, BGAL17, BGAL3, BGAL9, BGLU2, BGLU24, BGLU28, BGLU36,
BGLU40, BGLU47, BG_PPAP, bHLH104, bHLH121, BIK1, BIO2, BKI1, BLH11, BLH7, BLI, BLT, BMY3, BOA, BOB1, BON2, BPA1, BPC3, BPS2, BRC1, BRG2, BRIZ1, BRL1, BRL3, BRX-LIKE3,
BRXL4, BSK5, BT5, BUBR1, BUD2, bZIP, bZIP16, bZIP19, BZIP25, BZIP27, bZIP5, bZIP6, bZIP68, bZIP7, BZIP9, BZO1, BZS1, C/VIF1, CAB2, CAD1, CALS1, CAM5, CAND1, CARA, CASP3,
CASP4, CASP5, CAX7, CB5-B, CB5-C, CB5-E, CBF4, CCA1, CCB1, CCMH, CCP2, CCT2, CDC20.2, cdc2cAt, CDF1, CDF2, CDKB2;2, CDKD1;1, CDPK6, CDPK9, CDS4, CEL2, CEN2, CER7, CERK1,
CH1, CHR11, chr31, CHR38, CHR40, CHUP1, CHX16, CHX18, CHX20, CHX21, CHX24, CIB5, CID12, CID4, CID7, CIL, CIP8, CIPK1, CIPK15, CIPK17, CIPK20, CIPK21, CKB4, CKS, CKX6,
CLE14, CLE16, CLE18, CLE19, CLE22, CLE25, CLE26, CLE41, CLE44, CLE45, CLE9, CLL2, CLPB2, CLPB3, CLPB4, CLT3, CML41, CMPG2, CNGC14, CNGC15, CNGC8, CNI1, CNX2, CO, COI1,
COL2, COL9, COPT3, COPT4, COR27, COX6B, CP1, cpHsc70-2, CPK1, CPK13, CPK6, Cpn60beta2, CPSF160, cPT9, CRCK1, CRF1, CRF11, CRF4, CRK1, CRK18, CRK19, CRK27, CRK3, CRLK2, CRR3,
CRR42, CRR6, CRY1, CRY2, CSD2, CSDP1, CSLA01, CSN5A, CSP3, CSTF77, CSY2, CSY5, CTF2B, CUC1, CUC3, CUL1, CVP2, CWINV2, cwINV6, CXE17, CYCA1;1, CYCA1;2, CYCA2;4, CYCA3;4, CYCB2;2,
CYCB2;4, CYCD3;1, CYCD3;2, CYCD3;3, CYCP1;1, CYCP3;2, CYCP4;1, CYP51G1, CYP702A8, CYP704A1, CYP705A9, CYP708A2, CYP709B1, CYP715A1, CYP71A14, CYP71A18, CYP71A23, CYP71A24, CYP71B22, CYP71B6, CYP722A1, CYP72A15, CYP72A7, CYP76C2, CYP76C6,
CYP77A4, CYP77B1, CYP78A8, CYP81D1, CYP81D5, CYP84A4, CYP98A9, CYTC6A, CZF1, D6PK, D6PKL1, D6PKL2, DA1, DABB1, DAD1, DAG1, DAR3, DAR7, DBP1, DCL1, DCL3, DDI1, DEG12, DEL1, DELTA-VPE,
DFL1, DFO, DGK3, DGK6, DGR1, DHDPS1, DHDPS2, DHNAT1, DHS1, DIC2, DIN11, DIP2, DIR1, DIR5, DJ1A, DL1C, DMP7, DOF2, DOR, DOT5, DPE1, DPMS3, DRB4, DREB19, DREB2A,
DRNL, DRT101, DSEL, DSI-1VOC, DSS1(V), DTA2, DUF6, DUF8, DXPS1, E13L3, EB1a, EBS3, ECA1, ECIP1, ECT1, ECT2, ECT3, EDA12, EDA14, EDA16, EDA18, EDA21, EDA36, EDA40, EDE1,
EDL3, EDR1, EDR2, EDS5, EEL, EFE, EGY1, EHB1, EHD1, EIF4A-2, EIF4A1, ELC-Like, ELF3, ELF6, ELIP1, ELO1, EMB1030, EMB1080, emb1379, emb1381, emb1441, EMB1444, EMB1467, emb1513, EMB1865,
EMB1923, emb1967, emb1997, EMB2217, EMB2279, emb2738, emb2742, emb2746, EMB2752, EMB2754, EMB2756, EMB2757, EMB2763, EMB2794, EMB2799, EMB2816, EMB3011, EMB3113, EMB3123, EML2, ENGase85B, ENOC, ENODL10, ENODL16, ENODL4,
ENODL9, ENP, EOL1, EPF2, EPS1, ERD1, ERD4, ERD6, ERF104, ERF110, ERF73, ERG28, ERL2, ESR1, ETO1, EXL4, EXL7, EXPA14, EXPA4, EXPA9, EXPB1, EXPB3, EXT12, EXT3, F8H,
FAC1, FAD2, FAF1, FAF2, FAF3, FAF4, FAP2, FAS2, FBA4, FBH2, FBW2, FDH, FED A, FHL, FIM1, FIP2, FLA11, FLA17, FLD, FLS6, FMA, FOA1, FOLB3, FOLK, FPS1,
FQR1, FRA1, FRO8, FRS4, FRS5, FTIP1, FTSZ1-1, FTSZ2-1, FUS12, FUS9, FUT2, FUT5, FUT6, FZL, FZR2, G18E, G2484-1, G6PD1, G6PD2, GA2OX2, GA2OX4, GA3OX1, GAD4, GAE4, GAE5,
GAE6, GAI, GALS1, GALS3, GALT1, GAPA-2, GATA1, GATA12, GATA15, GATA23, GATA27, GATA3, GATA5, GATA6, GATA9, GATL2, GATL5, GAUT12, GBF6, GDCH, GDPD4, GDPD5, GDU3, GGPS2, GGPS3,
GGT1, GH3.4, GH9B18, GH9B8, GH9C2, GHR1, GID1A, GID1B, GL22, GL3, GLB1, GlcNAc1pUT1, GLIP4, GLIP7, GLR1.3, GLR2.2, GLR2.4, GLR2.7, GLR3.5, GLR3.6, GLTP2, GLU2, GLX2-1, GLX2-5, GLYI8,
GMI1, GMII, GNA1, GolS4, GPAT1, GPDHp, GPK1, GPP1, GPT1, GPX2, GPX4, GR-RBP3, GRF1, GRF6, GRI, GRL, GRP-3, GRP16, GRP2B, GRX480, GS2, GSK1, GSL1, GSL11, GSL12,
GSTF10, GSTF11, GSTF5, GSTL3, GSTT2, GSTU10, GSTU25, GSTU3, GSTU4, GT13, GulLO3, GUS1, GUS2, GUT1, GUT15, H2AXA, HA11, HA9, HAC5, HAE, HAM4, HAP8, HAT9, HB-12, HB1,
HB2, HB22, HB24, HB30, HB32, HB33, HB34, HB53, HCF106, HCF153, HCHIB, HDA14, HDA15, HDA6, HDA9, HDG1, HDG10, HDG12, HDG2, HDG4, HDG8, HEMA2, HEMA3, HEMG2, HHP2,
HIPP27, HISN6B, HIT3, HMG2, HOL1, HON5, HRB1, HSFA6B, HSP17.6A, HSP18.2, HSP60, Hsp70-15, Hsp70-2, HSP81-3, Hsp81.4, HSPRO2, HST, HTA11, HTA2, HTA6, HVA22B, HVA22D, HVA22F, HVA22H, HXK3,
HYL1, HYR1, IAGLU, IAR4, IBR5, ICK1, ICK3, ICR1, IDD11, IDD14, IDD2, IDD7, IDH-III, IDH-IV, IDH-VI, IDH2, IDN2, IIL1, ILL5, ILP1, IMB1, IMPA-5, IMPA-7, IMPA-9, IP5PII,
IPMI2, IPS1, IQD13, IQD14, IQD18, IQD20, IQD24, IQD25, IQD29, iqd32, iqd33, Iqd4, IQD5, IRE1A, IREG1, IREG2, IRT1, IRT3, ISU1, ITN1, ITPK4, J8, JAL23, JAL34, JAZ11,
JLO, JMJ18, JR1, KAC2, KAN2, KAT1, KCO3, KCS10, KCS14, KCS15, KCS18, KCS9, KEA1, KIN10, KINESIN-13A, KNAT3, KNAT4, KNAT7, KP1, KT1, KUOX1, KUP6, LAC1, LAC13, LAC8,
LACS3, LACS8, LAG13, LAZ1, LBD2, LBD33, LBD4, LBD42, LBD7, LBO1, LCB1, LCBK2, LCR, LCR12, LCR15, LCR17, LCR23, LCR25, LCR29, LCR31, LCR34, LCR39, LCR41, LCR48, LCR54,
LCR57, LCR59, LCR69, LCR75, LCR81, LD, LDA, LDL2, LEA, LEP, LEW1, LFY, LGO, LHCA2, LHCA4, LHCB2.1, LigB, LINC2, LIP1, LKP2, LNO1, LOG2, LOG4, LOG5, LOH2,
LOJ, LOL2, LOX3, LP1, LPP4, LPPgamma, LPR1, LpxK, LRB1, LRL2, LSH2, LSH7, LSH8, LSH9, LSM1A, LSM1B, LSM2, LSM6A, LTI30, LUG, LUH, LUL4, LUP1, MAB1, MAKR5,
MAN7, MAP65-7, MAP65-9, MAP70-5, MAPKKK14, MAPKKK16, MAPKKK5, MAPKKK7, MAX2, MBAC1, MBD10, MBD8, MBD9, MBR1, MC8, MCM5, MED19A, MEE18, MEE21, MEE44, MEE55, MEE62, MEE65, MEE8, MEF7,
MES10, MES11, MES15, MES16, MES19, MES3, MES5, MES7, MGL, MGP1, MIPS3, MIR156g, MIR157a, MIR160b, MIR160c, MIR162b, MIR164c, MIR166a, MIR166b, MIR166e, MIR167c, MIR168a, MIR169c, MIR169n, MIR172d,
MIR391, MIR397a, MIR398a, MIR399a, MIR399c, MIR404, MIR407, MIR416, MIR418, MIR776, MIR822, MIR831, MIR837, MIR849, MIR853, MIR862, MIR866, MIR867, MKK4, MKK7, ML1, ML2, MLO10, MLO12, MLO2,
MLP165, MMD1, MNS2, MOB1-like, MOD1, MOL1, MOP10, MP, MPC, MPK1, MPK20, MPK7, MPPalpha, MS5, MSD1, mSFC1, MSI1, MSI3, MSL10, MSL5, MSL9, MSRB6, MT2A, MT2B, MTHFR2,
MTM2, MTO2, MTO3, MTPA1, MUB1, MUM2, MYA2, MYB0, MYB102, MYB104, MYB106, MYB107, MYB11, MYB113, MYB118, MYB119, MYB16, MYB22, MYB3, MYB305, MYB36, MYB3R-4, MYB5, MYB50, MYB55,
MYB59, MYB6, MYB60, MYB61, MYB62, MYB68, MYB77, MYB78, MYB80, MYB84, MYB85, MYB86, MYB87, MYC3, MYC4, MYR1, NAC005, NAC014, NAC019, NAC028, NAC038, NAC044, NAC046, NAC050, NAC052,
NAC062, NAC064, NAC073, NAC088, NAC096, NAC097, NAC099, NAC101, NAC103, NAC105, NAC3, NADK1, NADP-ME3, NANA, NAP, NAT7, NDB4, NdhL, NdhN, NDPK2, NET1A, NET1C, NF-YA3, NF-YA6, NF-YA9,
NF-YB11, NF-YB2, NF-YC11, NF-YC8, NFU1, NFU3, NFU4, NHL12, NHL2, NHL25, NIK1, NIK2, NIK3, NIP2;1, NIP5;1, NKS1, NLP7, NodGS, NPC2, NPH3, NPH4, NPR1, NPU, NPY3, NRAMP1,
NRAMP2, NRP1, NRPB10, NRPB3, NRPB8A, NRPB9B, NRPD1A, NRPD2A, NRPE7, NRT1.9, NRT2.7, NS1, NST1, NTL, NTL9, NTMC2T6.1, NTMC2T6.2, NUDT3, NUDT8, NUDX19, NUDX25, NUDX27, NUFIP, NVL, OBE1,
OCT1, OFP1, OFP12, OFP17, OFP2, OFP8, OMT1, OPR3, OPS, ORC3, ORP4C, ORS1, OVA1, OVA2, OXS2, OXS3, P58IPK, P5CS2, PAA1, PAB2, PAD3, PAG1, PAH2, PAL3, PAP1,
PAP2, PAP20, PAP25, PAP28, PAP29, PARP2, PATL1, PBB2, PBE1, PBL1, PBRP, PCR11, PDCB4, pde194, PDE340, PDE345, PDF1.2, PDF1.2c, PDF2.1, PDF2.5, PDIL1-4, PDLP1, PDLP6, PDLP7, PECT1,
PEI1, PELPK2, PEPC1, PER4, PERK12, PERK3, PERK8, PEX11A, PEX22, PFD3, PFD6, PFK7, PG1, PGDH, PGI1, PGK1, PGL5, PGR3, PGSIP3, PGSIP7, PHB, PHIP1, Phox1, PHR1, PHS1,
PHT1;2, PHT1;5, PHT1;8, PHT3;3, PHT4;2, PHV, PHYE, PID, PID2, PIF3, PIL2, PIN3, PIN4, PIN6, PIP1;5, PIP1B, PIP1C, PIP2;8, PIP5K2, PIP5K4, PIP5K9, PIRL6, PIRL7, PIS2, PKT3,
PLA2-ALPHA, PLC9, PLDDELTA, PLDGAMMA1, PLIM2b, PLL1, PLP3a, PLR1, PLT2, PME5, PMI15, PnsB1, PnsB2, POLD4, POLGAMMA1, POR C, PP2-A10, PP2-A13, PP2-A2, PP2-A9, PP2-B10, PP2-B14, PP2-B5, PPC2, PPC3,
PPD5, PPL1, pPLAIIIbeta, PPX2, PR-1-LIKE, PRA1.G2, PRE5, PRF1, PRK5, PRMT3, PROPEP2, PROPEP3, PROPEP4, PROT2, ProT3, PRP4, PRPS20, PRS2, PRXQ, PSBP-1, PSD, PSK1, PSK3, PSK4, PSK5,
PSRP6, PSY1R, PTAC18, PTI1-4, PTR1, PUB13, PUB17, PUB22, PUB23, PUB43, PUM1, PUM10, PUM11, PUM18, PUM3, PUM4, PUM7, PUM9, PUP2, PUP5, PUP6, PUR ALPHA-1, PUR5, PUT2, PUX1,
PWD, PWP2, PXY, PYD1, PYK10, PYL3, PYL7, RAB11c, RAB7A, RAB8, RABA1b, RABA1d, RABA2b, RABA4B, RABC2A, RABG3B, RAC10, RAC2, RAD23D, RAD4, RAD9, RALFL21, RALFL28, RALFL30, RAP2.2,
RBL14, RBL2, RBP47C', RCI2A, RCY1, REF6, REM1, REM22, REV, REV1, RFL1, RGE1, RGF5, RGF7, RGLG2, RGP1, RHA1A, RHB1A, RHD1, RHL1, RHS17, RIC2, RIC6, RIN4, RIP1,
RIP4, RK2, RKD1, RKD5, RKF1, RKP, RL4, RLK4, RLP16, RLP24, RLP29, RLP38, RLP56, ROC1, ROC2, ROC5, ROP1, ROPGEF5, ROS4, ROT4, RPA2, RPA32B, RPL, RPL12-B, RPL18,
RPL18AA, RPN10, RPS14, RPS2, RPS28, RPS4, RPS5, RPS5A, RPS5B, RPS6, RPT2, RR2, RRS1, RS27A, RSH2, RSZ22, RTFL10, RTFL19, RTFL20, RTFL6, RTFL7, RUL1, RUP1, RUXF, RXF12,
S6K2, SAC51, SAM1, SAP130a, SAT32, SC3, SCAB1, SCO3, scpl20, scpl28, SCPL32, scpl41, SCPL51, SCR, SCRL20, SCRL27, SDG11, SDG25, SDG29, SDH4, SDH8, SDN2, SDP1-LIKE, SDP6, SDR1,
SDR5, SDS, SDT, SEC8, SEOR1, SEP4, SERK1, SERK2, SETH6, SEX1, SFH3, SFR2, SGR9, SHB, SHB1, SHM7, SHN1, SHP1, SHR, SHV3, SHW1, SIG4, SIP1, SIP2;1, SIP4,
SIR, SK 11, SK13, SK41, SKIP2, SKIP5, SKOR, SKS1, sks17, sks18, SKS6, sks8, SKU5, SLAH1, SLD2, SLK1, SLK2, SMC6A, SmD3, SMO1-2, SMO2-2, SMP2, SNC4, SNF7.1, SNI1,
SNOR95, SNRK2.10, SNRK2.9, SOFL1, SOG1, SOL1, SON1, SOS3, SP1L2, SP1L4, SPA4, SPC98, SPDS1, SPH1, SPHK2, SPK1, SPL, SPL10, SPL15, SPL2, SPL5, SPL7, SPP1, SPPL4, SPS1,
SQS1, SR, SRF6, SRF7, SRG1, SRO2, SRS5, SSI2, SSL1, ST4B, STH, STN1, STN8, STP12, STP2, STP4, STT3A, STY8, SULTR1;3, SUR1, SUS3, SUS6, SUT4, SUVH1, SUVH9,
SUVR2, SVL2, SWC2, SWEET12, SWEET2, SWEET8, SWEET9, SWI3A, SWP, SYP112, SYP21, SYP23, SYP31, SYP42, SYP52, SYP72, SYP73, SYTB, TAP38, TAPX, TAS1A, TAS1B, TAS3b, TAT3, TBL1,
TBL26, TBL28, TBL32, TBL35, TBL36, TBL38, TBL43, TBP2, TCP20, TCP3, TCP4, TCP8, TCTP, TEL1, TES, TET12, TET14, TET2, TET5, TFL1, TGA9, TGG1, TH8, THE1, TIC110,
Tic22-III, Tic22-IV, Tic32-IVa, TIM13, TIM17-2, TIM23-1, TIM50, TIM8, TK1b, TLP-3, TLP1, TLP10, TLP3, TLP9, TMK1, TMKL1, TMT2, tny, TOC1, TOC120, TOC132, TOC34, TOC75-IV, TOE2, TOM20-3,
TPK1, TPL, TPPF, TPR12, TPR16, TPR2, TPS10, TPS5, TRB2, TRE1, TRFL10, TRFL6, TRM11, TRM13, TRM14, TRM15, TRM24, TRM27, TRM31, TRM33, TRN2, TRP1, TRX1, TSA1, TT12,
TT16, TT7, TTR1, TUA1, TUB2, TUB7, TUBG1, TY1, TYRDC, U2.2, U2.4, U2.7, U3B, UAP56a, UBC17, UBC19, UBC29, UBC3, UBC30, UBC35, UBL5, UBP13, UBP16, UBP18, UBP19,
UBQ8, UCC2, UGD1, UGE1, UGE3, UGT71B1, UGT74F1, UGT75B1, UGT85A1, UGT89B1, ULT1, UMAMIT15, UMAMIT17, UMAMIT20, UMAMIT24, UMAMIT26, UMAMIT41, UMAMIT45, UNE1, UNE12, UNE7, UPL4, URO, UTR2, UTr7,
UVR3, VAM3, VAMP711, VAMP713, VAMP725, VAMP727, VAP27-2, VAT1, VCL1, VDAC2, VIM5, VLN1, VLN4, VPS22, VPS28-1, VPS34, VPS35C, VPS41, VPS60.1, VTE5, WHY3, WIH1, WIH2, WIP1, WIP3,
WLIM2b, WNK1, WNK3, WNK5, WOL, WOX12, WOX13, WOX14, WOX4, WOX7, WOX8, WPP1, WRKY20, WRKY21, WRKY25, WRKY30, WRKY32, WRKY39, WRKY4, WRKY41, WRKY51, WRKY54, WRKY57, WRKY59, WRKY61,
WRKY62, WRKY65, WRKY8, XBCP3, XCP1, XERO1, XGD1, XID, XIF, XIG, XIP1, XPL1, XTH10, XTH11, XTH14, XTH21, XTH26, XYL4, XYP2, YSL1, YSL3, YSL8, ZAC, ZAT11, ZCF61,
ZFHD1, ZFP4, ZIF1, ZIFL1, ZIFL2, ZIGA4, ZIP10, ZIP6, ZIP7, ZML1, ZPR1

Regulon: OBP4 binding targets
Family: C2C2dof
Product: OBF binding protein 4
GEO sample: GSM1925197
